microRNA set: mir-339
Organism: Sus scrofa
Source: miEAA, miRBase Family precursor

microRNAs (1):
ssc-mir-339-1
